# 2-Ethylhexyl 2-cyano-3,3-diphenylacrylate CTD 00003128

Organism: Homo sapiens
Source: Enrichr library DSigDB
Set type: genes related to a drug: targets, kinase assay hits, perturbation signatures and literature links
Resource: http://tanlab.ucdenver.edu/DSigDB/DSigDBv1.0/

Genes (11):
APAF1, AR, CYP19A1, DRD3, ESR1, ESR2, MAPT, NFE2L2, NR1H4, NR1I2, TDP1
